CNOT4 (Homo sapiens): relations recorded in MSigDB transcription factor motif sets

CNOT4 has its expression controlled by BPTF; CRX; IRF1; LEF1; MAZ; MEIS1; MYC; NRF1; PAX4; SMAD1; SP1; SPZ1; TCF3; TP53.